# amyotrophic lateral sclerosis type 25

Organism: Rattus norvegicus
Source: Alliance of Genome Resources disease annotations
Evidence codes: IEA electronic annotation

An amyotrophic lateral sclerosis that is characterized by rapidly progressive muscle weakness and death due to respiratory failure and that has material basis in heterozygous mutation in the KIF5A gene on chromosome 12q13. ALS25 may have a lower median age at onset (46.5 years) and longer median survival (10 years) than that found in epidemiologic studies (62.5 years and 20 to 30 months, respectively).

Associated genes (1):
- Kif5a (kinesin family member 5A): implicated via orthology, IEA based on KIF5A (Hsa)

Identifier: DOID:0081379
Synonyms: ALS25; amyotrophic lateral sclerosis 25; KIF5A-related amyotrophic lateral sclerosis
Parent terms: is a autosomal dominant disease; is a amyotrophic lateral sclerosis
